Abnormal oral cavity morphology
Homo sapiens, DisGeNET, all sources

UMLS: C4025887
Class: Anatomical Abnormality

Score 0.1 to 0.3 (12):
CAV1, CTLA4, FOS, HLA-DPA1, HLA-DPB1, PPARG, PRTN3, AGPAT2, PTPN22, BSCL2, CARD14, CAVIN1
